Organism: Homo sapiens
Source: Enrichr library Rummagene kinases
Set type: gene sets mined from supplementary tables of open-access papers
Resource: https://rummagene.com/

Genes (537):
EPC2, INO80C, GPHN, RAPH1, EVI2B, OGA, RRAGC, PER3, KIDINS220, PLCG2, LATS2, UBAP2, RASAL2, CNOT6L, SOS2, MYO5A, DET1, JAZF1, CCNG2, SATB2, CLTC, SP1, RBM12B, UBE3B, PABPC3,
DNAJC13, ERMP1, REL, MTMR3, CUL3, TNKS2, ZNF646, RSBN1, TPRG1L, CFLAR, SH3BP5, SEC23IP, RAB27A, GAB4, SH3PXD2A, ZMYM2, TGFBRAP1, CTIF, CPEB4, ZNF623, ECPAS, DIAPH2, KDM4C, RPS6KA3, COPS6,
HNRNPUL1, GALNT7, GOLGA2, TBL1Y, ZFP64, MAPK1IP1L, PCYT1A, NATD1, LARP4, ICE2, USE1, ATP6V0C, TRIM62, CLOCK, MRE11, USP10, ZNF490, GAB1, SLC36A4, BCOR, MED13, TMOD2, CHMP4B, MANBAL, CSGALNACT2,
SYNCRIP, ZBTB20, PHF14, MT-ND3, SREK1IP1, PHKA2, IQGAP2, PRICKLE3, KIAA0232, STX7, ITPR2, FOXO3, NOMO2, PPFIA1, ZNF732, ROCK1, EIF2AK4, CWC22, AHCYL1, OXSR1, PITRM1, NAA60, RNF214, BTBD9, GAB2,
TFAP4, ZNF117, CEP104, POLR1A, CSNK1G1, UPF2, MEGF8, CILK1, KHDRBS1, CHMP4BP1, HNRNPU, NUP205, PICALM, C2CD2, XPO4, CSTF3, ARHGEF5, DDHD1, ADAT1, NOMO3, JMY, RAB13, ATF6B, AIDA, RBM28,
PDCD4, ARHGAP5, PPP1R21, SLC6A6, FKBP1A, PLEKHA3, SMARCC1, ZC3H18, FGD4, CASP2, ASCC2, TRIO, DCAF10, PDZD8, HIVEP1, KDM5A, ZNF90, BRCA2, CTCF, RAB5B, NEK6, WAS, PRKCD, NRDC, UTP4,
LYST, GATAD2A, DAAM1, COG7, TSC22D2, GARRE1, AHCTF1, TCF12, PIK3CA, CCDC92, HNRNPA1L3, TIRAP, PBDC1, ZNF595, MBNL3, SETX, FRY, NFX1, ARHGAP1, ZNF202, SCAMP2, CDC73, MEGF9, PITPNA, DIP2B,
NBAS, MOB1B, RPL28, GPATCH4, TMEM170B, GBGT1, ZSWIM6, DCAF5, EPB41L4A, SF3B4, ERCC4, SKOR1, VAV2, AGL, ITSN2, FKBP1C, WWC2, MGAT5, MEF2A, IKZF2, RNF216, PPP4R3A, SDHC, SPTAN1, DOCK1,
SBF2, TMED8, KDSR, SART1, BCLAF3, UGDH, ADAR, E2F3, USP9X, ZNF716, SKIL, BBX, FOXP1, PPP3R1, CRTC2, NOL8, NSD2, CCDC88A, TBL1X, ZNF398, GANAB, L2HGDH, HIVEP3, PEDS1, RNF26,
FEZ2, ZNF354C, UNC13B, SPAG9, SORT1, ZNF585A, ZNF638, NOL9, WDR91, PABPC1, VPS39, EDC3, ROCK2, UBR2, UBALD1, LANCL1, OR2A7, SIRPA, DAGLB, G6PD, SRM, ACACA, ZNF706, CLPTM1, COG8,
OCRL, TAB3, CAMSAP2, TRPV5, FIZ1, ZBTB43, SMDT1, WWP2, MAP4K4, RAB22A, TACC3, TMEM268, NUP153, SVIL, IQGAP1, ZNF217, TXNDC2, FBXW2, IRS2, ZFYVE26, CHD9, SMIM10L1, MTMR9, CCDC97, FBXO48,
CCDC149, VDR, RBM19, TRIM33, UBE2R2, FNIP2, MYPOP, MOB3B, ZCCHC2, SLF2, PNN, FMNL3, CPT1A, PPP3CB, FRMD4A, ZNF726, STXBP4, TMEM131L, ARHGAP31, PURA, VKORC1L1, NCAPG2, ACVR2B, TMPPE, XPNPEP3,
TUT4, ZBTB34, RBSN, MYO6, RTL8C, ATP7A, PCMTD2, MYOF, ZNF728, LRMDA, ZC3HAV1, DNAJC16, PSME4, GRINA, VPS53, ZNF585B, HM13, LRRFIP1, PRAG1, TMEM168, USP32, FAM120C, BMP2K, RUBCN, OR2A4,
TIAM1, CCDC6, LONP2, CDC42BPB, ARMC7, SGPL1, PCF11, GXYLT1, FAM13B, AMMECR1L, TRIM24, PDS5A, FITM1, MYH9, TP53BP1, SLTM, PARP4, UBXN4, RAB7A, WASL, EEA1, IRAK3, WDR4, ARAP1, PLXDC2,
KIF5B, TRIM14, LYSMD3, MAP1LC3B2, RPS6KA5, MN1, ZER1, PAXIP1, ZHX2, S100A11, TAPBP, UBQLN2, TBC1D15, XRN1, CENPF, MADD, EPB41L1, ZFYVE1, ZNF451, KANSL1, RANBP3, USP47, WBP11, RNF217, IDS,
ATXN7, BRCC3, TRAPPC10, ZNF25, ZC3H7A, YBX3, NFATC3, WIPF2, BRPF1, YBEY, HK2, FRS2, ZBTB38, GUSB, ZNF182, ZNF516, NOMO1, ZBED4, NUMB, APOBR, ARHGAP21, RC3H2, ZNF654, CRTAP, CABLES2,
RBM7, DTWD1, HNRNPA1L2, ATP2A2, PCM1, GLG1, SLC9A1, MECP2, PUM1, ARMH3, YTHDF3, ARHGAP11A, ARFGEF1, RPA1, PRPF38B, JHY, GTF2A1, RANBP9, PRDM10, KIF13A, SLC25A44, APBA1, VPS26A, STRN, FAF2,
ZNF718, RNF111, SMCR8, HNRNPA0, RAPGEF1, CRTC3, MPHOSPH9, RILPL1, ZNF880, GTF3C4, ZFP28, HEATR5B, USP42, C2CD5, FOXK2, PTPN11, LRCH1, METTL13, PPP3CA, BEND3, QDPR, SMURF1, CSDE1, PELI2, PIAS2,
RCOR1, ZNF280D, ARFGEF2, RTL8B, PPP6R1, HNRNPA1, PEA15, RAPGEF2, POMK, SLC25A28, PARP2, CTNND1, TAF3, SNX1, CCDC47, FAM228B, HDX, USP7, HGSNAT, CAST, ZMAT3, EDEM3, TATDN2, SLC25A30, PRP4K,
TGOLN2, PTPRM, TTC28, KAT7, PEDS1-UBE2V1, ZNF169, ZDHHC5, AMER1, EEFSEC, ACE, USP31, MMGT1, DNAJC2, PALS1, SLMAP, VAPB, RASA1, TRAPPC1, TCP11L1, FUBP1, CELF1, USP6, PCYOX1, IFNAR2, RRBP1,
BTRC, CORO1C, FCHSD2, UBE2B, SS18L1, SEC31A, KDM3A, PAPOLA, RBAK, MAP1LC3B, SLC7A1, RBM17, RANBP2, DMXL1, MAP3K4, RTL8A, SMCHD1, KRAS, CLCN5, SMARCAL1, ZNF708, SESTD1, YY2, ESF1, ETV3,
NEMF, ZNF777, GOLGA3, XPO1, PLEKHM2, PPP2R5D, HMGXB4, TP53BP2, CYRIA, REST, TBC1D24, HMGXB3

Gene list: PMC8133874-NIHMS1693697-supplement-4.xlsx-Gene Module 11-ABL2 ABL2
Study: PMC8133874
